Organism: Caenorhabditis elegans
Source: Gene Ontology annotations
Aspect: biological process
Evidence codes: IMP mutant phenotype

Genes annotated directly (2):
- snf-12 (Sodium-dependent transporter snf-12): involved in, IMP PMID:21575913
- sta-2 (Signal transducer and activator of transcription b): involved in, IMP PMID:21575913

GO term: positive regulation of antifungal peptide production
Any process that activates or increases the frequency, rate, or extent of antifungal peptide production.
Identifier: GO:0002804
Synonyms: up regulation of antifungal peptide production; up-regulation of antifungal peptide production; upregulation of antifungal peptide production
Parent terms: is a positive regulation of antimicrobial peptide production; is a regulation of antifungal peptide production
Regulates: positively regulates antifungal peptide production
